Organism: Mus musculus
Source: miEAA, miRTarBase mature

microRNAs (12):
mmu-miR-15a-5p, mmu-miR-30e-5p, mmu-miR-329-3p, mmu-miR-362-3p, mmu-miR-381-3p, mmu-miR-466q, mmu-miR-500-3p, mmu-miR-501-3p, mmu-miR-539-3p, mmu-miR-669f-3p, mmu-miR-7b-5p, mmu-miR-9-5p

microRNA set: Tmc7
